OVOL1 (ovo like transcriptional repressor 1)
Homo sapiens, ChEA3 tissue library, innate immunity

Content: genes co-expressed with the factor in samples of this tissue

Co-expressed genes (300):
TIE1 MAP7 CRABP2 KRT78 SLC30A3 TRIM54 GALNT12 CAPN11 CPNE6 DOCK3 KRT79 LRRC28 DCSTAMP SELENON KCNA10 VIT USP2 ACP3 GJB6 TNFSF14 CD52 SPOCD1 ST6GALNAC6 APOC4-APOC2 CIRSR
ANKRD66 OTUB2 RBPMS2 KRT3 TSPAN17 CDH23 DLX3 AHCYL1 LDLRAP1 KRT76 ITGA3 PCDH1 CCDC182 NHSL3 AC139712.2 LRRC8A DNAJC5G ANKS6 DUSP13B XKRX COL8A2 CLCA4 MRAS GPD1 TIPE3
ATP2B3 MFSD12 HMX3 RHOBTB2 RFLNB GABRA4 MYH14 STAC2 PEBP4 KCNH4 GM2A ZDHHC3 WFIKKN2 ADCY3 MLXIPL SERTAD2 FANCE FCMR GAL GDF15 OCSTAMP COL11A2 SLC25A3P1 RAPGEF3 KCNE1
LOC102723475 FCRLB CSF1 PCARE GUSB KEL GFOD1 MPL SLC51B CRHR2 SLC29A3 TM4SF19 TMEM114 NMRK2 BEND3P2 CHI3L1 AP000322.53 CH507-396I9.3 KRT4 TM4SF19-DYNLT2B KLK4 TBKBP1 VSTM2L RAC2 HMG20B
ZNF385A CCDC162P NDUFA1 MOGAT2 OTUD7B PLEKHF1 KCNJ1 EGR2 HIC2 AC006116.13 BAG3 RAP1GAP VPS53 GALNS HAVCR1 AFAP1L1 NUMB KCP TAFA3 CKMT1B SLC1A4 PRSS22 KRT1 SLC12A8 SHANK3
SLC6A12 TRIM35 FBXO32 SPINT1 G6PD TGM2 MEP1A WASF2 RP11-153F5.3 KRT77 CHIT1 ASPHD1 PRAM1 CSTB VWF ACTN1 GPC4 KLK13 AQP7P1 CYSTM1 DPP3P2 MCU MINDY1 LIMK1 SLC25A39P1
CTD-2571E19.3 EPHA10 TDRD9 PI4KA STIP1 ST14 GPAT2 TMIGD1 AP1M2 AC090498.1 ALPK3 CALCOCO1 RP1-317E23.6 EPB41L1 TMEM63A PEX14 TMEM117 RSPH3 RP11-63P12.2 PLS1 PDE3B RHBDF1 SLC29A1 C22orf42 SLC15A3
OR7E47P CYGB SYP TPPP2 APOO GNRHR2P1 KRT8P45 SH3RF3 SLC38A12 ITGA6 NDUFB9 RSPO4 ENOSF1 SACK1H ITGB1BP1 FABP3 ADCY4 AC006427.2 GJA5 CDK18 ATF3 SLC48A1 FGR SULT1C2 C2orf92
TRPV6 TGFB1 GUCD1 CLCA3P KANK4 MUC20P1 RPL17P19 AP5B1 VWFP1 ADRA2B KCNJ5-AS1 S100A1 ZBTB7C HSD3B7 ARHGEF2 TMC6 TNFSF15 MFSD6 ST6GALNAC4 BAK1 EMP1 APOC1 CA2 SMPD1 GIPC3
FAM47A TMEM151A RPL35P6 ITPRIP TEKTIP1 DOCK5 LL22NC03-80A10.6 SNTB1 ARAP3 ZNF528 CD276 RP11-169D4.3 RPS6KA1 LUZP4 TMEM43 LRCH1 ATP6AP1 OR10P1 ATP1A1 NUDT4 CLPTM1 NARS1P2 DDO ANXA9 TRPV1
CFAP251 COX5B RP11-119J18.1 ATP11A RP11-309L24.4 SLC26A11 THRA FAM8A6P RTN4R ZFP92 NDUFB3 RP11-96C23.11 COLQ KLHL2P1 CST9LP2 DUXAP9 SLC28A3 LASP1 PSG2 IRX6 RDH10 SLC39A11 SLAMF6 ZYX ACOT2
DOP1B ZFHX2 TRPV2 AC098828.3 LSP1 LSR NRBP1 TSBP1 LONRF3 SLC12A6 SLC9A2 HNRNPH1P1 XXBAC-BPG111L9.8 RGCC AC019185.2 CHCT1 CCNA1 TNFRSF21 ABCB9 LGI3 CASS4 INHBE THEM4 RP11-740D6.3 PDE1B
